# evoked neurotransmitter secretion

Organism: Rattus norvegicus
Source: Gene Ontology annotations
Aspect: biological process
Evidence codes: IMP mutant phenotype; ISO sequence orthology

Neurotransmitter secretion that occurs in the presence of the action of a secretagogue or a presynaptic action potential.

Genes annotated directly (2):
- Rab3a (RAB3A, member RAS oncogene family): involved in, ISO
- Stxbp1 (syntaxin binding protein 1): involved in, IMP PMID:19255244

Identifier: GO:0061670
Synonyms: stimulus-dependant neurotransmitter secretion
Parent terms: is a neurotransmitter secretion
